microRNA set: plasma membrane lactate transport (GO:0035879)
Species: Homo sapiens
Database: miEAA, GO Annotations indirect mature

microRNAs (156):
hsa-miR-655-5p, hsa-miR-374b-5p, hsa-miR-29a-3p, hsa-miR-8055, hsa-miR-3194-3p, hsa-miR-4719, hsa-miR-374a-5p, hsa-miR-6074, hsa-miR-1202, hsa-miR-6761-5p, hsa-miR-7850-5p, hsa-miR-936, hsa-miR-30e-3p, hsa-miR-892c-5p, hsa-miR-5194, hsa-miR-506-5p, hsa-miR-188-5p, hsa-miR-890, hsa-miR-6738-5p, hsa-miR-7154-5p, hsa-miR-769-3p, hsa-miR-646, hsa-miR-563, hsa-miR-3117-5p, hsa-miR-4425,
hsa-miR-576-5p, hsa-miR-6728-5p, hsa-miR-216a-3p, hsa-miR-425-5p, hsa-miR-4324, hsa-miR-6742-3p, hsa-miR-27b-3p, hsa-miR-1914-3p, hsa-miR-656-3p, hsa-miR-6792-5p, hsa-miR-376a-5p, hsa-miR-3663-3p, hsa-miR-4512, hsa-miR-3936, hsa-miR-129-5p, hsa-miR-8060, hsa-miR-3680-3p, hsa-miR-5100, hsa-miR-548aj-3p, hsa-miR-548f-3p, hsa-miR-1343-3p, hsa-miR-6864-3p, hsa-miR-939-3p, hsa-miR-6895-5p, hsa-miR-5681a,
hsa-miR-431-5p, hsa-miR-6730-5p, hsa-miR-4438, hsa-miR-3714, hsa-miR-7160-3p, hsa-miR-3978, hsa-miR-190a-3p, hsa-miR-4503, hsa-miR-320a-3p, hsa-miR-506-3p, hsa-miR-128-3p, hsa-miR-6501-5p, hsa-miR-5688, hsa-miR-376a-3p, hsa-miR-6504-3p, hsa-miR-7-2-3p, hsa-miR-484, hsa-miR-5003-3p, hsa-miR-548am-3p, hsa-miR-3148, hsa-miR-192-5p, hsa-miR-4796-5p, hsa-miR-3972, hsa-miR-2861, hsa-miR-548a-3p,
hsa-miR-4423-5p, hsa-miR-5006-5p, hsa-miR-576-3p, hsa-miR-4451, hsa-miR-33b-5p, hsa-miR-3147, hsa-miR-548e-3p, hsa-miR-5582-3p, hsa-miR-3681-3p, hsa-miR-3672, hsa-miR-5089-5p, hsa-miR-376a-2-5p, hsa-miR-4307, hsa-miR-7-1-3p, hsa-miR-367-5p, hsa-miR-4650-3p, hsa-miR-548ah-3p, hsa-miR-29c-3p, hsa-miR-380-5p, hsa-miR-6783-3p, hsa-miR-23b-3p, hsa-miR-377-5p, hsa-miR-302c-5p, hsa-miR-5691, hsa-miR-10a-5p,
hsa-miR-6852-5p, hsa-miR-924, hsa-miR-4294, hsa-miR-379-5p, hsa-miR-514b-5p, hsa-miR-8084, hsa-miR-5002-5p, hsa-miR-6866-3p, hsa-miR-4468, hsa-miR-27a-3p, hsa-miR-548ar-3p, hsa-miR-6815-3p, hsa-miR-33a-3p, hsa-miR-4733-5p, hsa-miR-4755-3p, hsa-miR-513a-5p, hsa-miR-605-5p, hsa-miR-5582-5p, hsa-miR-450b-3p, hsa-miR-6805-3p, hsa-miR-29b-3p, hsa-miR-3942-3p, hsa-miR-302a-5p, hsa-miR-488-3p, hsa-miR-6513-5p,
hsa-miR-1267, hsa-miR-548j-3p, hsa-miR-7151-3p, hsa-miR-7109-3p, hsa-miR-615-3p, hsa-miR-548az-3p, hsa-miR-495-3p, hsa-miR-4781-3p, hsa-miR-3529-5p, hsa-miR-1250-3p, hsa-miR-552-5p, hsa-miR-6086, hsa-miR-513c-5p, hsa-miR-5011-5p, hsa-miR-1972, hsa-miR-548aq-3p, hsa-miR-218-5p, hsa-miR-1296-5p, hsa-miR-124-3p, hsa-miR-151a-3p, hsa-miR-548m, hsa-miR-744-3p, hsa-miR-548x-3p, hsa-miR-30d-3p, hsa-miR-7162-3p,
hsa-miR-33a-5p, hsa-miR-6814-5p, hsa-miR-548ae-3p, hsa-miR-6124, hsa-miR-30a-3p, hsa-miR-3910
